# ICD10:L80

Organism: Homo sapiens
Source: DISEASES (Jensen lab), knowledge channel; confidence from 1 to 5

Genes annotated directly (2):
- NLRP1 (NLR family pyrin domain containing 1): confidence 5, MedlinePlus
- PTPN22 (protein tyrosine phosphatase non-receptor type 22): confidence 5, MedlinePlus
